GO term: nucleoside phosphotransferase activity
Species: Dictyostelium discoideum
Database: Gene Ontology annotations
Description: Catalysis of the reaction: a nucleotide + a 2'-deoxynucleoside = a nucleoside + a 2'-deoxynucleoside 5'-monophosphate.
Identifier: GO:0050146
Parent terms: is a phosphotransferase activity, alcohol group as acceptor; is a nucleobase-containing compound kinase activity
Aspect: molecular function
Evidence codes: IEA electronic annotation; ISS sequence or structural similarity

Genes annotated directly (1):
- DDB_G0279053 (hypothetical protein): enables, IEA; ISS
